Organism: Homo sapiens
Source: miEAA, miRTarBase mature

microRNAs (2):
hsa-miR-192-5p hsa-miR-215-5p

microRNA set: LRRCC1
